GO term: oxysterol 7-alpha-hydroxylase activity
Species: Rattus norvegicus
Database: Gene Ontology annotations
Description: Catalysis of the reaction: 7-oxocholesterol + H+ + NADPH = 7alpha-hydroxycholesterol + NADP+.
Identifier: GO:0008396
Parent terms: is a steroid 7-alpha-hydroxylase activity
Aspect: molecular function
Evidence codes: TAS traceable author statement

Genes annotated directly (1):
- Cyp7b1 (cytochrome P450 family 7 subfamily B member 1): enables, TAS PMID:12029625
